Compound: ASP5878
Species: Homo sapiens
Database: Probes & Drugs

Targets (4):
- FGFR1 (fibroblast growth factor receptor 1): biochemical pActivity 9.33
- FGFR2 (fibroblast growth factor receptor 2): biochemical pActivity 9.28
- FGFR3 (fibroblast growth factor receptor 3): inhibitor; biochemical pActivity 8.68; cellular pActivity 8.68
- FGFR4 (fibroblast growth factor receptor 4): biochemical pActivity 9.33
